Disease: myopathy
Species: Homo sapiens
Database: Rat Genome Database disease ontology annotations
Description: A muscular disease in which the muscle fibers do not function resulting in muscular weakness.
Identifier: DOID:423
Synonyms: Myopathic Condition; Myopathic Conditions; Myopathies
Parent terms: is a muscle tissue disease
Child terms with annotated genes: X-linked myopathy with excessive autophagy (1); myoglobinuria (6); myofibrillar myopathy (40); King Denborough syndrome (2); rhabdomyolysis-myalgia syndrome (1); congenital myopathy (137); myopathy with extrapyramidal signs (1); neurogenic scapuloperoneal syndrome Kaeser type (1); myofascial pain syndrome (3); myositis (86); mitochondrial myopathy (101); muscular atrophy (140); polymyalgia rheumatica (5); Oculopharyngeal Myopathy with Leukoencephalopathy 1 (1); Developmental Delay with Hypotonia, Myopathy, and Brain Abnormalities (1); Tubular Aggregate Myopathies (8); Myoectodermal Gonadal Dysgenesis Syndrome (2); Reducing Body Myopathies (1); Myopathy, Epilepsy, and Progressive Cerebral Atrophy (1); Neutral Lipid Storage Disease with Myopathy (1); Sarcoplasmic Body Myopathy (1); MYOPATHY DUE TO MYOADENYLATE DEAMINASE DEFICIENCY (1); Alcohol Myopathy (1); Myopathy with myalgia, increased serum creatine kinase, and with or without episodic rhabdomyolysis (2); myopathy of extraocular muscle (6); muscular dystrophy (286)
Further genes annotated only to more specific terms: 557
Evidence codes: IAGP association of genotype and phenotype; ISS sequence or structural similarity

Genes annotated directly (94):
- ACAD9 (acyl-CoA dehydrogenase family member 9): IAGP from ClinVar PMID:25741868
- ACTA1 (actin alpha 1, skeletal muscle): IAGP from ClinVar; IAGP from ClinVar PMID:25741868
- ACTN2 (actinin alpha 2): IAGP from ClinVar PMID:25741868
- AHCY (adenosylhomocysteinase): IAGP from ClinVar PMID:19177456
- ALPL (alkaline phosphatase, biomineralization associated): IAGP from ClinVar PMID:10332035
- ANO5 (anoctamin 5): IAGP from ClinVar PMID:25741868; IAGP from ClinVar PMID:28492532
- AP4M1 (adaptor related protein complex 4 subunit mu 1): IAGP from ClinVar PMID:17576681
- ASCC1 (activating signal cointegrator 1 complex subunit 1): IAGP from ClinVar PMID:25741868
- ASNSD1 (asparagine synthetase domain containing 1): ISS from MouseDO
- ATP1A3 (ATPase Na+/K+ transporting subunit alpha 3): IAGP from ClinVar PMID:20301294
- ATP2A1 (ATPase sarcoplasmic/endoplasmic reticulum Ca2+ transporting 1): IAGP from ClinVar PMID:25741868
- BAG3 (BAG cochaperone 3): IAGP from ClinVar PMID:25741868
- CACNA1S (calcium voltage-gated channel subunit alpha1 S): IAGP from ClinVar PMID:19825159; IAGP from ClinVar PMID:25741868
- CACNB1 (calcium voltage-gated channel auxiliary subunit beta 1): IAGP from ClinVar PMID:25741868
- CAPN3 (calpain 3): IAGP from ClinVar PMID:25741868
- CASQ1 (calsequestrin 1): IAGP from ClinVar PMID:25741868
- CBS (cystathionine beta-synthase): IAGP from ClinVar PMID:10363126
- CCDC78 (coiled-coil domain containing 78): IAGP from ClinVar PMID:16199547
- CFTR (CF transmembrane conductance regulator): IAGP from ClinVar PMID:11186891
- CHAT (choline O-acetyltransferase): IAGP from ClinVar PMID:25741868
- CLCN1 (chloride voltage-gated channel 1): IAGP from ClinVar PMID:10430417; IAGP from ClinVar PMID:22094069; IAGP from ClinVar PMID:25741868
- COL12A1 (collagen type XII alpha 1 chain): IAGP from ClinVar PMID:25741868
- COL6A1 (collagen type VI alpha 1 chain): IAGP from ClinVar PMID:11707460; IAGP from ClinVar PMID:16199547
- COL6A2 (collagen type VI alpha 2 chain): IAGP from ClinVar; IAGP from ClinVar PMID:25741868
- COL6A3 (collagen type VI alpha 3 chain): IAGP from ClinVar PMID:28492532
- CPT2 (carnitine palmitoyltransferase 2): IAGP from ClinVar PMID:10090476
- CRYAB (crystallin alpha B): IAGP from ClinVar PMID:25741868
- CTNNB1 (catenin beta 1): IAGP from ClinVar PMID:25741868
- CYC1 (cytochrome c1): IAGP from ClinVar PMID:28492532
- DGAT1 (diacylglycerol O-acyltransferase 1): IAGP from ClinVar PMID:25741868
- DMD (dystrophin): IAGP from ClinVar; IAGP from ClinVar PMID:15643612; IAGP from ClinVar PMID:25741868
- DNM2 (dynamin 2): IAGP from ClinVar PMID:16227997; ISS from MouseDO
- DOK7 (docking protein 7): IAGP from ClinVar PMID:16794080; IAGP from ClinVar PMID:16917026
- DYNC1H1 (dynein cytoplasmic 1 heavy chain 1): IAGP from ClinVar PMID:10862709; IAGP from ClinVar PMID:16565160; IAGP from ClinVar PMID:25741868
- DYSF (dysferlin): IAGP from ClinVar; IAGP from ClinVar PMID:16100712; IAGP from ClinVar PMID:17994539; 1 more
- ETFDH (electron transfer flavoprotein dehydrogenase): IAGP from ClinVar PMID:25741868
- FBXL19 (F-box and leucine rich repeat protein 19): IAGP from ClinVar PMID:25741868
- GAA (alpha glucosidase): IAGP from ClinVar PMID:11071489; IAGP from ClinVar PMID:11949932
- GFPT1 (glutamine--fructose-6-phosphate transaminase 1): IAGP from ClinVar PMID:23794683
- GGPS1 (geranylgeranyl diphosphate synthase 1): IAGP from ClinVar PMID:25741868
- GRIA3 (glutamate ionotropic receptor AMPA type subunit 3): IAGP from ClinVar PMID:29016847
- HADHA (hydroxyacyl-CoA dehydrogenase trifunctional multienzyme complex subunit alpha): IAGP from ClinVar PMID:10352164; IAGP from ClinVar PMID:25741868
- INPP5K (inositol polyphosphate-5-phosphatase K): IAGP from ClinVar PMID:25741868
- ISCU (iron-sulfur cluster assembly enzyme): IAGP from ClinVar PMID:28492532
- KANSL1 (KAT8 regulatory NSL complex subunit 1): IAGP from ClinVar PMID:24056718
- KCNA1 (potassium voltage-gated channel subfamily A member 1): IAGP from ClinVar PMID:23349320
- KCNQ1 (potassium voltage-gated channel subfamily Q member 1): IAGP from ClinVar PMID:12051962
- KDM1A (lysine demethylase 1A): IAGP from ClinVar PMID:24838796
- LAMA2 (laminin subunit alpha 2): IAGP from ClinVar PMID:12601554; IAGP from ClinVar PMID:18700894
- LAMA5 (laminin subunit alpha 5): IAGP from ClinVar PMID:25741868
- LIG3 (DNA ligase 3): IAGP from ClinVar PMID:25741868
- MORC2 (MORC family CW-type zinc finger 2): IAGP from ClinVar PMID:25741868
- MSTO1 (misato mitochondrial distribution and morphology regulator 1): IAGP from ClinVar; IAGP from ClinVar PMID:25741868
- MT-ND1 (mitochondrially encoded NADH dehydrogenase 1): IAGP from ClinVar PMID:23246842
- MT-TP (mitochondrially encoded tRNA proline): IAGP from ClinVar PMID:32305257
- MT-TQ (mitochondrially encoded tRNA glutamine): IAGP from ClinVar PMID:10996779
- MT-TS1 (mitochondrially encoded tRNA serine 1 (UCN)): IAGP from ClinVar PMID:28027978
- MTM1 (myotubularin 1): IAGP from ClinVar PMID:32581362
- MYBPC1 (myosin binding protein C1): IAGP from ClinVar PMID:25679999
- NADK2 (NAD kinase 2, mitochondrial): IAGP from ClinVar PMID:25741868
- NDUFS4 (NADH:ubiquinone oxidoreductase subunit S4): IAGP from ClinVar PMID:19107570
- NKX2-5 (NK2 homeobox 5): IAGP from ClinVar PMID:25741868
- NSD2 (nuclear receptor binding SET domain protein 2): IAGP from ClinVar PMID:25741868
- PHKB (phosphorylase kinase regulatory subunit beta): IAGP from ClinVar PMID:25741868
- PIEZO2 (piezo type mechanosensitive ion channel component 2): IAGP from ClinVar PMID:25741868
- PLA2G6 (phospholipase A2 group VI): IAGP from ClinVar PMID:18414213; IAGP from ClinVar PMID:35247231
- PLEC (plectin): IAGP from ClinVar PMID:10652001
- PNPLA2 (patatin like domain 2, triacylglycerol lipase): IAGP from ClinVar; IAGP from ClinVar PMID:17187067
- POLG (DNA polymerase gamma, catalytic subunit): IAGP from ClinVar PMID:11555352; IAGP from ClinVar PMID:12210792
- PYGM (glycogen phosphorylase, muscle associated): IAGP from ClinVar PMID:25741868; IAGP from ClinVar PMID:28492532
- PYROXD1 (pyridine nucleotide-disulphide oxidoreductase domain 1): IAGP from ClinVar PMID:25741868
- REN (renin): IAGP from ClinVar PMID:25741868
- RYR1 (ryanodine receptor 1): IAGP from ClinVar PMID:10051009; IAGP from ClinVar PMID:11524458; IAGP from ClinVar PMID:12123492; 8 more
- SARNP (SAP domain containing ribonucleoprotein): IAGP from ClinVar PMID:25741868
- SCN4A (sodium voltage-gated channel alpha subunit 4): IAGP from ClinVar PMID:15596759; IAGP from ClinVar PMID:25741868
- SCN5A (sodium voltage-gated channel alpha subunit 5): IAGP from ClinVar PMID:25741868
- SDHA (succinate dehydrogenase complex flavoprotein subunit A): IAGP from ClinVar PMID:25741868
- SFTPC (surfactant protein C): IAGP from ClinVar PMID:25741868
- SLC25A4 (solute carrier family 25 member 4): IAGP from ClinVar PMID:25741868
- SLC26A3 (solute carrier family 26 member 3): IAGP from ClinVar PMID:16199547
- SLC2A1 (solute carrier family 2 member 1): IAGP from ClinVar PMID:25741868
- STIM1 (stromal interaction molecule 1): IAGP from ClinVar PMID:25741868
- SYNE1 (spectrin repeat containing nuclear envelope protein 1): IAGP from ClinVar PMID:25741868; IAGP from ClinVar PMID:26467025
- SYT1 (synaptotagmin 1): IAGP from ClinVar PMID:25741868
- TANGO2 (transport and golgi organization 2 homolog): IAGP from ClinVar PMID:25741868
- TBCK (TBC1 domain containing kinase): IAGP from ClinVar PMID:16199547
- TK2 (thymidine kinase 2): IAGP from ClinVar PMID:22345218
- TMEM43 (transmembrane protein 43): IAGP from ClinVar PMID:25741868
- TNNT1 (troponin T1, slow skeletal type): IAGP from ClinVar PMID:25741868; IAGP from ClinVar PMID:28492532
- TPM2 (tropomyosin 2): IAGP from ClinVar PMID:22832343; IAGP from ClinVar PMID:28492532
- TPM3 (tropomyosin 3): IAGP from ClinVar PMID:12467750; IAGP from ClinVar PMID:25741868
- TTN (titin): IAGP from ClinVar; IAGP from ClinVar PMID:23975875; IAGP from ClinVar PMID:25741868
- VPS13A (vacuolar protein sorting 13 homolog A): IAGP from ClinVar PMID:25741868
- VPS13D (vacuolar protein sorting 13 homolog D): IAGP from ClinVar PMID:25741868

Genes annotated directly: IAGP from ClinVar (9):
COQ8B GPD1 LETM1 PLOD1 PRKAR1A STT3A TRAPPC11 TRRAP VCP
